negative regulation of heterotypic cell-cell adhesion (GO:0034115)
Rattus norvegicus, miEAA, GO Annotations indirect mature

microRNAs (4):
rno-miR-135a-5p rno-miR-143-3p rno-miR-146a-5p rno-miR-146b-5p
